Organism: Candida albicans SC5314
Source: Candida Genome Database phenotype annotations

Genes whose perturbation gives this phenotype (1):
- SNF5 (Snf5p): null, homozygous diploid, classical genetics, contains 2-fold less copper than does wt PMID:38760885

Phenotype: chemical compound accumulation: decreased (copper(2+))
Parent terms: is a chemical compound accumulation: decreased
